Organism: Homo sapiens
Source: HGNC gene groups

Members (2):
- FLOT1 (flotillin 1)
- FLOT2 (flotillin 2)

Gene group: Flotillins (FLOT)
Flotillins are ubiquitous and highly conserved proteins. They were initially discovered as being associated with specific caveolin-independent cholesterol- and glycosphingolipid-enriched membrane microdomains and as being expressed during axon regeneration. Flotillins have a role in a large number of physiopathological processes, mainly through their function in membrane receptor clustering and in the regulation of clathrin-independent endocytosis. References: PMID:25413346.
Identifier: HGNC group 1114
